eukaryotic translation initiation factor 2B complex
Xenopus laevis, Gene Ontology annotations

A multisubunit guanine nucleotide exchange factor which catalyzes the exchange of GDP bound to initiation factor eIF2 for GTP, generating active eIF2-GTP. In humans, it is composed of five subunits, alpha, beta, delta, gamma and epsilon.

Identifier: GO:0005851
Synonyms: eIF-2B; eif2B
Parent terms: is a guanyl-nucleotide exchange factor complex; part of cytoplasm
Aspect: cellular component
Evidence codes: IEA electronic annotation

Genes annotated directly: part of, IEA (4):
eif2b1.L eif2b1.S eif2b2.L eif2b4.L
